GO term: modification-dependent protein catabolic process
Species: Homo sapiens
Database: Gene Ontology annotations
Description: The chemical reactions and pathways resulting in the breakdown of a protein or peptide by hydrolysis of its peptide bonds, initiated by the covalent modification of the target protein.
Identifier: GO:0019941
Synonyms: modification-dependent protein breakdown; modification-dependent protein catabolism; modification-dependent protein degradation; modification-dependent proteolysis; modification-initiated protein catabolic process; modification-initiated protein catabolism
Parent terms: is a protein catabolic process; is a modification-dependent macromolecule catabolic process
Child terms with annotated genes: ubiquitin-dependent protein catabolic process (603); prenylated protein catabolic process (2); oxidation-dependent protein catabolic process (1)
Aspect: biological process
Further genes annotated only to more specific terms: 604
Evidence codes: IBA biological aspect of ancestor; NAS non-traceable author statement

Genes annotated directly (2):
- RNF123 (ring finger protein 123): involved in, NAS PMID:16227581
- UBAC1 (UBA domain containing 1): involved in, NAS PMID:16227581

Genes annotated directly: involved in, IBA (7):
- UBA52 (ubiquitin A-52 residue ribosomal protein fusion product 1)
- ISG15 (ISG15 ubiquitin like modifier)
- UBB (ubiquitin B)
- NEDD8 (NEDD8 ubiquitin like modifier)
- UBC (ubiquitin C)
- FAU (FAU ubiquitin like and ribosomal protein S30 fusion)
- RPS27A (ribosomal protein S27a)

Complexes and other annotated entities (1):
- KPC E3 ubiquitin ligase complex: involved in, NAS PMID:16227581
